# Intergeniculate leaflet of the lateral geniculate complex

Organism: Mus musculus (genes given as human orthologs)
Source: Harmonizome dataset Allen Brain Atlas Adult Mouse Brain Tissue Gene Expression Profiles
Set type: tissue
Association: gene-tissue associations by differential expression of gene across tissues
Measurement: gene expression by in situ hybridization

High expression (558):
NUP35, NIPA1, CFAP70, PNPLA1, IL13RA2, SERPINB2, APOL6, TBL3, TPRG1, DDX25, WRN, IRF6, TRIM33, NUP37, PSMD6, OR7C2, KRT12, IQCH, SCIN, PSTPIP2, ADAMTS15, ATF1, NEK1, DNM2, PNLIPRP2,
IL17RE, SAP30BP, TAFA4, GABBR2, PPARD, TNNT1, RASGRP4, ARL1, LSS, CZIB, IRF2, PALM2AKAP2, CCDC175, VANGL1, UQCRC2, GDAP1L1, KRT27, SFMBT2, SURF6, SEMA6A, AGK, UHRF2, CKAP4, AP3D1, EFCC1,
RBP2, DAB2, OMD, CXorf65, TCN2, VAV1, SOCS6, RGS18, PTCHD3, MCAT, PGM5, SAP18, ERCC6L2, MMGT1, FIMP1, ADARB2, CRLS1, BORCS5, PALLD, SRA1, MRPS9, PPP4R4, EXTL3, MSANTD4, INA,
MAGEB18, TDRD5, TIPE3, SLC25A51, RBM27, MRPS11, CASZ1, CEND1, LRRD1, PTP4A2, MYSM1, TEX30, ARHGEF26, THPO, PEAK1, EML3, SYCE2, SKA1, CAMK1D, ACKR3, BCL7C, CSTPP1, LMO7, COG4, VPS72,
VEGFC, MYCL, TTC8, UNC5C, FMN1, RHOU, CEP15, OSMR, FAR2, ALAS1, CHCHD5, LEF1, BAZ1B, NMRK2, CYB5R4, RAP1B, SLC25A23, GJC1, ADORA1, F2R, NARS2, FKRP, GALE, INPP4B, RAB37,
PKP2, TFAP2C, POMGNT2, TAGAP, ATL3, VIPR2, SYNJ2, ZNF616, ZNF76, CDC14B, RNF14, LNX1, CECR2, ITIH4, ING1, AK4, PKDREJ, RNFT1, REV1, COQ8A, SPZ1, TAB2, KRIT1, CHST6, ARL8A,
KHDC4, FBXO9, CEL, RTP2, ZBTB38, NPAS4, HOMER2, RP1L1, ZFC3H1, SACK1G, ABHD16B, RABGAP1L, GGT7, RSRC1, HMGCL, ERICH6, KNDC1, BOK, TRIM59, TRIM65, MANEA, NME4, IGFALS, TP73, SH3D19,
MCTS1, XYLT2, OSBPL5, ALDH6A1, FUCA1, ALG8, RAPGEF3, OAS2, MTCL3, POLR2G, KLK8, ANTXRL, TTF2, PSD4, RP2, MTCH1, GNA12, EXTL2, TMEM167B, SAMD5, SCLY, SULT1C2, ST14, OR52B4, TMEM116,
ZNF507, ERCC3, ARF4, DCAKD, GPR162, PTPN3, ATM, PRKCD, VDAC1, AS3MT, MGAT4A, PPP1R3G, RORA, CRPPA, DLST, TMPRSS3, GPR152, WDR5, GALNT15, TELO2, TTLL7, AIRIM, BOD1L1, YBX2, SLC71A2,
GDF11, BCL7A, TBCK, MTA2, MYO9A, ERO1B, CPA3, CFAP95, AFAP1, SPATA4, RMC1, SPTLC2, MINDY3, FCAMR, REC114, MRPS24, RRP9, BRI3BP, SLC50A1, MRPL1, TBC1D14, NELFE, SETD3, ZSWIM1, HMCES,
CCL3L3, IL7R, FLNB, TUSC1, ATXN2, RAB3IP, SNX2, POP5, CPLX1, ZDHHC14, INPP1, SH3BP5, MAPK8IP2, KLHL28, TPGS2, ADAMTS19, GPR3, PRSS35, RGS8, YWHAQ, FBXL8, SEPTIN7, LRCOL1, PLCB2, DLL4,
MAP3K6, IAH1, DCTN2, HSD17B12, DLAT, MED29, CATSPERZ, RNF43, C2orf76, TBC1D1, TBC1D22A, CCNYL1, SASH1, ZNF672, ANAPC7, ABCA3, NCEH1, CCDC134, TMEM131, SPIRE1, TSEN34, AP3B2, PPP1R27, YEATS2, CLPX,
GABRD, FBXL21P, TOP1, LEMD2, SMAD6, TNFRSF25, MYO1B, RNASEH2C, PFKFB2, ST7, PARD3B, SNAP23, EIF5A, RBFOX1, MRI1, GPC1, ETFBKMT, AASDH, SENP2, WASHC5, RGS16, LHFPL6, GPR12, SDHC, CILK1,
ADCY9, FEZ2, UBE2C, SAA2-SAA4, EDARADD, GRM1, MRPS34, WDR62, LRRN2, GPA33, CDNF, FHDC1, SCFD2, PDZD11, STOML2, RAMP3, RNF168, FOXN2, TMEM248, IRAG1, SLC44A5, GBE1, PTPN4, ALDH3A2, KPNA3,
WRAP73, OR11A1, VPS37B, THNSL1, CCDC157, BANP, MRPS18C, LMTK1, MAPK14, SRPX, SETD7, GKN1, DDX56, DUS2, RGS9BP, HR, TENT4B, RELL1, GDPD5, TSPAN9, GZMA, REG3A, ABCF1, ORAI2, TLN2,
SIPA1L3, RNF19A, CNKSR1, NSMCE3, HNRNPC, SECISBP2L, APEX1, KBTBD2, OGFRL1, NT5DC3, MYO5C, SLC10A3, PPP2R3A, MYRIP, TLE1, SIRAL2, GABRA4, MEGF9, MMP23B, TMIE, TANC1, REPS2, ARL13A, GALNT6, THSD7A,
YEATS4, VCL, CPNE4, ARCN1, NAGS, TRIAP1, ARPC5, GRIK4, TSPAN14, AMPH, RRS1, CPSF6, NEDD8, RASL11A, FCSK, CDH24, MB21D2, AKAP13, MYH11, YBEY, STAMBP, CRYBB3, CABP2, SPOCK1, GABRA5,
ABHD12B, PSMD3, TNMD, CEP72, FUT2, PSPN, LRTM2, SLC24A2, APBB3, TAS2R4, CCDC122, UQCRC1, MND1, SPSB3, SH3TC2, USP43, ARHGAP39, LARP7, AMOTL1, CHML, COPS8, P2RX7, CASKIN1, IMP4, OSR2,
ACSL4, UTP25, IKZF2, MRPS17, CCNO, GALNT17, SLITRK4, KCNQ3, DPH2, ARSK, PLEKHG1, GATA3, OR2T1, BIRC7, XPA, IYD, SF3B5, ARL15, CACNA2D4, CRTC1, TTC36, MIEF1, HENMT1, CCDC136, ERN2,
STON1, GPR155, HERC6, SLC9A1, EIF4G3, LATS2, SPIB, PIGM, SCTR, NHLRC2, PPM1M, MED24, SEH1L, ACY1, LONP1, ARMC6, MORC1, NUDCD3, CDK1, RFT1, SYT9, NFKBIZ, UGT2A1, HAUS5, DIO2,
KCNC2, RUFY1, HSD17B4, CCDC85B, NRAP, FGFR1OP2, CACNA1C, CETN1, MEDAG, MYO1D, CHST2, OXCT1, VSX1, PLEKHA8, TAF1B, CCBE1, ABHD13, MID1IP1, MAP3K12, DYNC2I1, HIGD1C, OR4K2, LTV1, ZKSCAN3, ZNF638,
ANKMY1, ATP8B2, DNAJA2, POLR3GL, PRRT3, SLC25A26, PPFIBP1, GLP2R, ADARB1, L1CAM, PABPC5, NDUFAF4, ITIH2, PHYH, ABO, CUL1, OPN3, GATD1, WDR36, SF3B3, CTRC, BLTP2, TIMM29, IGF1R, FAM234A,
PPM1B, NDUFB7, TERT, SLC23A1, SLC35G6, HDAC1, ECHDC2, SLC36A2

Low expression (554):
TMCO5A, CCNE2, FASTKD5, USP50, DDIT4L, DNAJB13, CAPSL, MIA2, MRPL19, RFC3, CLDN4, MYO10, CHIA, C1orf52, SUSD3, PATL1, DMBX1, SH2D1B, AKR1B10, CLN3, HCK, DPPA4, SLC30A1, RPA2, PRKAG3,
NUDCD2, TNFRSF13C, FREM2, SULT1C3, SPAG11B, CBLC, LGSN, ZFP82, CEP41, NDUFB4, CHAF1B, HNMT, SH2B2, RPAP1, SMPDL3A, CD300LD, GTSE1, BSDC1, TMEM181, EDN2, SLC7A6OS, RHBDL3, TRIM6-TRIM34, CUL4B, CD300LG,
C8orf74, CASP3, PIK3CG, LSM12, ISG15, C2CD4A, COL2A1, LCMT2, SLC25A24, ASB15, MOSPD1, CDKN1A, LRIF1, SPIDR, RAI14, F10, TLR7, SLC26A8, FAM216B, APOC2, TUBE1, LAIR1, SMIM8, SP7, SLPI,
TTC16, CDC6, ADORA3, CD69, INSL5, PPL, TOR1AIP1, PODNL1, SAMD11, STK40, ESYT3, CDC50B, AKR1B1, NMB, ZNF566, TMEM207, YPEL1, GPR85, XIRP2, ANGPTL3, THTPA, FTCD, ADCYAP1, PMEPA1, GREM1,
MYH7, SPATA31F1, GARIN2, NTRK2, LRRC43, GRM2, ISG20, IFT172, DMTF1, PLCB3, ADAM33, ANKS6, ZMIZ1, IHH, SLC19A2, UBE2L6, DIO1, FBXL7, EBF2, WDR46, UBIAD1, SOCS3, METTL14, HESX1, ZNF879,
CCDC182, EPYC, ZNF23, DOC2A, POU3F4, UNC93A, FOSL1, SERPINI1, MOGAT1, MACROD1, CCDC187, TAS2R46, BRD8, GPX5, EFS, ETV4, XIRP1, STK11IP, SPACA3, ITGA2, PUDP, SCAMP3, PAK4, MS4A13, CXCR2,
IGSF1, CYP20A1, CD80, UBASH3A, TJP3, PPID, LIMD1, VGLL1, FFAR3, AVPR1A, LGALS9B, TMPRSS11F, BPI, ERICH6B, PDGFD, MAN2B1, GP1BB, AVPR2, KLHL1, CYP27B1, KLHL14, DAND5, HERC4, DNMT3A, ZMAT2,
KRT75, ZMPSTE24, MASP2, CNTN5, PDYN, LTBR, ZC3HC1, DNLZ, RASAL3, OR10S1, AXDND1, PABPC4, MAJIN, IFT27, MICALL2, COXFA4L3, DRC3, NME5, FBXO36, DNAAF11, GPR55, CIMAP1C, TAPBP, PCDH17, SHROOM1,
PLAC1, GJA8, DRC10, FAM107B, CPNE3, OTOA, PBDC1, E2F3, MTO1, EML5, USP21, CCL11, TMEM231, RAB22A, TCTN2, BCL6, ZNF558, ITGA2B, JCAD, CROCC, NEGR1, MRPS6, THRSP, NOG, PTCRA,
EVX1, DIPK2A, SPEM2, ZFP90, MCM3AP, PIK3AP1, GPR149, TIGD3, LRP2BP, WDFY4, ZNF3, AFM, CCDC180, PLAC8, HOXA4, SSC4D, TGM6, WDPCP, ITGB5, PIGH, SLC5A2, OSTN, DACH1, FAM78B, MMP7,
PROP1, A3GALT2, MINDY1, CHODL, TMEM132D, RAB29, OR51B6, PNP, PCSK9, MED18, PROKR2, STYXL1, SCGB3A2, PHOX2A, MSS51, SRP14, ERAS, PHC2, FXYD5, THUMPD2, FTMT, PTPRC, DNAAF5, PPP1R3B, PNLIP,
HIPK3, ST6GALNAC4, KCTD8, PCDHB14, GALNT12, CDK15, ALDH16A1, MKRN2OS, SH2D1A, UQCC6, CAMSAP3, CMC2, GSTA3, FIG4, ASB10, SYTL5, IFIT1B, PTF1A, S100A9, TNFRSF11B, INSRR, ALOX5, CXCL3, UTRN, DNAJC17,
MKNK2, GTF3A, HTATIP2, ANKLE1, SORL1, GARNL3, SNX4, CLEC5A, SLC5A1, OR1I1, TSC22D1, CD180, CYP1A1, ABCC12, EMP3, CASS4, LAMA3, CD274, ABHD11, LSM10, PLA2G4A, CLCC1, COL5A2, OTX1, HOXB6,
A4GALT, TNNI3, CERS5, GPR183, ANKRD49, NOM1, SEMA4C, IMPDH1, KDF1, ITGA10, AASS, SMG7, WNT16, ATP1A1, ZNF2, TICRR, APLF, S100A6, PKD1L3, DACH2, CEACAM19, NUAK1, CDK2AP1, FNDC11, IRX4,
DLX4, HMGXB4, GOLGA5, NAT2, FBLN2, C2orf42, MMP9, ZCCHC3, GPR33, GLB1L3, NANOS3, CAPZA3, NCAM2, RAD51B, SPECC1L, ZFAND2A, KRT31, BEX3, JAM2, DNAJC19, DNHD1, PADI4, IHO1, TYMS, ITFG1,
MMP27, MROH7, TBC1D23, TRIQK, TOP2B, RPRD1B, STKLD1, MAP3K10, ERP29, TMPRSS11A, DNAAF6, AFAP1L1, PLP2, DEPTOR, SLC45A2, OAT, PCDHB5, PTS, PRPF38B, KCNH7, ZNF354A, AMHR2, NPHP1, UBR7, TMEM171,
UPB1, KCNJ1, PDGFB, ENPEP, SEMA4B, BARHL2, INSL6, PRRG4, MTHFD2L, BLOC1S6, EPOP, NAA10, SHKBP1, EMILIN2, ZBTB24, TRIM56, KREMEN1, SCP2, XPNPEP2, UBQLN2, NUDT16, GLOD5, SCN9A, NFAT5, CCNH,
SRMS, PSMG2, PITPNM3, BRD3, BCR, PATZ1, TCIRG1, F7, VAMP5, SEMA3A, GOLGA4, FCRL1, BRCA1, DACT2, FCRL5, FAM76A, CPA4, SYCN, INHBE, GMPR, LEO1, SOWAHB, HM13, CABP4, MOB1A,
SCRN1, SPATA9, EVA1A, P2RX2, CPA5, HTR3B, DLG1, WDTC1, MARCHF4, ANKRD11, ZNF503, TSN, DYNLT1, ACAP1, TSPAN32, SLC2A4, SUSD2, DMWD, NRIP2, PKP4, PCBD2, VANGL2, VPREB3, TMIGD1, SULF1,
SOX5, SLC35B2, CHAD, PRPSAP2, EPO, DPYSL2, POLE4, ELF3, CCR7, CRH, GOT1L1, C17orf58, GDF2, HCRTR2, GHR, NMUR2, ATG7, MYO3A, RBM44, TMEM50A, G3BP1, KCNMB1, NSUN3, FGF23, SPATA18,
MIA, C20orf96, LARS2, TTC29, FUT4, RRH, KLK3, HCN3, FYB1, SELE, PSMF1, USO1, MLANA, GNAI3, CMTM4, MTM1, ZNF407, BTRC, PTH1R, ZC2HC1C, HOXC11, EPB41L1, KDM8, MAPK12, CHSY3,
SAMSN1, CA13, PDIA6, PRAP1, CCNB2, UBL5, MYOT, FPGS, F2RL2, MBD6, CHPT1, CASP14, KDM2B, WFS1, KNSTRN, MTHFD2, CDT1, UGT2B17, ADGRL2, ACP6, TMCC3, MEFV, SFT2D2, SLC12A5, BBS10,
TYW3, GJA5, HDC, HORMAD1
